Set: Pallor
Species: Homo sapiens
Database: Harmonizome dataset DisGeNET Gene-Phenotype Associations
Description: Abnormally pale skin. (Human Phenotype Ontology, HP_0000980)
Link: https://www.disgenet.org/browser/0/1/0/C0554970
Set type: phenotype
Association: gene-phenotype associations curated from genetic association studies
Measurement: genetic association by data aggregation from genome-wide association and other genetic association studies

Genes (217):
ABCA4, ABCC8, ACAT1, ACER3, ACO2, ADA2, AGBL5, AIP, AIPL1, AIRE, ALAS2, ALS2, ANK1, ARHGEF18, ARHGEF2, ARL13B, ARL2BP, ATP7A, ATXN1, BBS2, BEST1, BLOC1S3, CACNA1A, CACNA1H, CALR,
CASK, CDH23, CDIN1, CERKL, CFAP418, CLCN7, CNNM4, CYP27A1, DHFR, DLST, ELOVL1, EPB41, EPB42, ERCC8, EYS, F8, FAM161A, FANCI, FBP1, FDXR, FH, FLRT1, FOXRED1, G6PD, GABRA1,
GABRB3, GABRG2, GATA1, GATA2, GNAT1, HARS1, HBA1, HBA2, HBB, HBG1, HBG2, HEXA, HGSNAT, HK1, HLA-A, HMGCL, HNF1A, HNF4A, IDH3B, IFT172, IFT43, IKBKG, IMPDH1, ITM2B, JAK2,
JRK, KCNC3, KCNJ11, KCNJ13, KCNQ2, KIF1B, KIF23, KIF5A, KLC2, KLF1, KLHL7, LRAT, LYRM7, MAK, MAX, MDH2, MEN1, MERTK, MFN2, MMACHC, MMADHC, MPL, MSTO1, MT-ATP6, MT-ND1,
MT-ND2, MT-ND3, MVK, MYD88, NDUFA1, NDUFA11, NDUFA6, NDUFAF1, NDUFAF2, NDUFAF3, NDUFAF4, NDUFAF5, NDUFB10, NDUFB11, NDUFB3, NDUFB9, NDUFS1, NDUFS2, NDUFS3, NDUFS4, NDUFS6, NDUFS7, NDUFS8, NDUFV1, NDUFV2,
NFIX, NGLY1, NMNAT1, NR2F1, NRL, NUBPL, OPA1, OPA3, OSTM1, PACS1, PANK2, PARS2, PDE6A, PDE6G, PEX1, PGK1, PIGA, POMGNT1, PRCD, PRPF4, PRPF6, PRPS1, PTS, PUS1, RAB28,
RAG1, RAG2, RAX2, RET, RPL11, RPL15, RPL18, RPL26, RPL27, RPL35, RPL35A, RPL5, RPS10, RPS15A, RPS17, RPS19, RPS24, RPS26, RPS27, RPS28, RPS29, RPS7, RTN4IP1, RTTN, SDHA,
SDHAF2, SDHB, SDHC, SDHD, SETX, SF3B1, SH2B3, SLC19A2, SLC25A11, SLC2A1, SLC46A1, SLC4A1, SLC52A2, SLC52A3, SNRNP200, SNX10, SPG7, SPTA1, SPTB, STEAP3, TCIRG1, TET2, TIMMDC1, TMEM126A, TMEM126B,
TMEM127, TMPRSS6, TNFSF11, TNPO3, TRNT1, TSR2, TTC8, TUBGCP6, TULP1, UBE3B, UCP2, USP45, VHL, VPS13A, WDR19, ZNF408, ZNF513
